FOXN4 (forkhead box N4)
Homo sapiens, DoRothEA, low-confidence levels D and E

Confidence scale: A (highest, curated) to E (lowest, predicted from motifs or co-expression)

Confidence E, positive mode of regulation (65):
PLIN4 FZD5 DLEC1 DRC5 GYG2 PLIN1 MLXIPL AQP7 SLC19A3 CIDEA GYS2 TRARG1 SLC7A10 RDH10 ACSL1 TM7SF2 RSPH1 ECHDC3 BANF2 ENHO BRINP2 CFAP74 DRC3 ASPNAT ABHD15
GPD1 ANGPTL7 SAA2-SAA4 ACACB MS4A8 NWD2 LIPE CEBPA PRXL2A MROH2A HEBP2 EPB42 CDH20 CNTFR HGFAC FABP4 EFCAB12 SPIRE2 DGAT2 PCK1 MRAP PFKFB1 GAS2L2 RNF157 RETSAT
GPBAR1 MTARC1 CIDEC ALDH1L1 DNAAF1 CCDC13 MGST1 LPL DNAH9 PLIN5 PDE8B ADIPOQ POLN TREH PANK2
